microRNA set: mir-1698
Organism: Gallus gallus
Source: miEAA, miRBase Family precursor

microRNAs (2):
- gga-mir-1698-1
- gga-mir-1698-2
